Organism: Homo sapiens
Source: Harmonizome dataset DisGeNET Gene-Phenotype Associations
Set type: phenotype
Association: gene-phenotype associations curated from genetic association studies
Measurement: genetic association by data aggregation from genome-wide association and other genetic association studies

Genes (15):
ABCB1, ADCYAP1, ADORA1, ADORA2A, ADORA3, ANKK1, CACNA1C, CTBP1, DRD2, DRD3, MAPT, NQO1, PRL, RAI1, RGS2

Gene list: Akathisia
Link: https://www.disgenet.org/browser/0/1/0/C0392156
